Organism: Rattus norvegicus
Source: miEAA, GO Annotations indirect mature

microRNAs (13):
rno-let-7a-5p, rno-miR-1-3p, rno-miR-181a-5p, rno-miR-18a-5p, rno-miR-200a-3p, rno-miR-214-3p, rno-miR-221-3p, rno-miR-222-3p, rno-miR-24-3p, rno-miR-30a-5p, rno-miR-30b-5p, rno-miR-30c-5p, rno-miR-34a-5p

microRNA set: positive regulation of cell cycle (GO:0045787)
